GO term: shikimate transmembrane transporter activity
Species: Escherichia coli K-12
Database: Gene Ontology annotations
Description: Enables the transfer of shikimate from one side of a membrane to the other. Shikimate is an important intermediate in the biosynthesis of aromatic amino acids.
Identifier: GO:0015530
Parent terms: is a monocarboxylic acid transmembrane transporter activity
Aspect: molecular function
Evidence codes: IMP mutant phenotype

Genes annotated directly (1):
- shiA (shikimate:H(+) symporter): enables, IMP PMID:9524262
